# mmu-miR-382-3p

Organism: Mus musculus
Source: DIANA-TarBase v9

Targets supported by HITS-CLIP (3):
- Rapgefl1 (Rap guanine nucleotide exchange factor (GEF)-like 1)
- Afg3l2 (AFG3-like AAA ATPase 2)
- Cdc50a (cell division cycle 50 P4-ATPase accessory subunit A)
